# endocardial cushion development

Organism: Homo sapiens
Source: Gene Ontology annotations
Aspect: biological process
Evidence codes: IEA electronic annotation; IMP mutant phenotype; ISS sequence or structural similarity; TAS traceable author statement

The progression of a cardiac cushion over time, from its initial formation to the mature structure. The endocardial cushion is a specialized region of mesenchymal cells that will give rise to the heart septa and valves.

Genes annotated directly (7):
- BMP4 (bone morphogenetic protein 4): involved in, ISS (occurs in outflow tract endothelium); IEA
- BMPR2 (bone morphogenetic protein receptor type 2): involved in, ISS; IEA
- CRELD1 (CRELD disulfide isomerase 1): involved in, TAS PMID:18076106
- DKK1 (dickkopf Wnt signaling pathway inhibitor 1): involved in, ISS (part of heart valve development)
- FOXF1 (forkhead box F1): involved in, IMP PMID:19500772
- GATA4 (GATA binding protein 4): involved in, IMP PMID:21330551; ISS; IEA
- RBM24 (RNA binding motif protein 24): involved in, IEA

Further genes annotated to more specific terms (35):
ACVR1 ACVRL1 ADAMTS5 APC APLNR BMP2 BMP5 BMP7 BMPR1A DCHS1 ENG FGF8 GATA5 HEY1 HEY2 HEYL ISL1 JAG1 MDM4 NOG NOS3 NOTCH1 RBPJ ROBO1 ROBO2
SMAD2 SMAD4 SNAI1 SNAI2 SOX9 TBX2 TBX20 TBX3 TGFB2 TGFBR2

Identifier: GO:0003197
Parent terms: is a mesenchyme development; part of heart development
Child terms with annotated genes: endocardial cushion morphogenesis (34); endocardial cushion cell differentiation (2)
